Organism: Homo sapiens
Source: miEAA, NPInter precursor

microRNAs (3):
hsa-mir-137, hsa-mir-320a, hsa-mir-421

microRNA set: STARD4
